# germ line cell

Organism: Danio rerio
Source: ZFIN single-gene phenotypes, by affected structure or process
Aspect: zebrafish anatomy

A cell that is within the developmental lineage of gametes and is able to pass along its genetic material to offspring.

Genes whose perturbation gives this phenotype (13):
- rbm46 (RNA binding motif protein 46): (increased amount) rbm46<zf3601/zf3601> ZDB-PUB-210202-22; (decreased amount) rbm46<zf3601/zf3601> ZDB-PUB-210202-22
- nr0b1 (nuclear receptor subfamily 0, group B, member 1): (cell population proliferation decreased occurrence) nr0b1<zf716/zf716> (AB) ZDB-PUB-160610-17
- igf2bp3 (insulin like growth factor 2 mRNA binding protein 3): (decreased amount) igf2bp3<ws001/ws001> (TU) ZDB-PUB-210703-41; (decreased distribution) igf2bp3<ws001/ws001> (TU) ZDB-PUB-210703-41; (spatial pattern) igf2bp3<ws001/ws001> (TU) ZDB-PUB-210703-41
- dnd1 (DND microRNA-mediated repression inhibitor 1): (absent) WT + MO1-dnd1 ZDB-PUB-081022-39; (absent) WT + MO1-dnd1 ZDB-PUB-161215-23; (mislocalised) pu5Tg + MO1-dnd1 ZDB-PUB-151030-11
- piwil1 (piwi-like RNA-mediated gene silencing 1): (absent) piwil1<fh219/+>; piwil1<fh221/+> ZDB-PUB-070424-3; (apoptotic) piwil1<hu2410/+>; piwil1<hu2479/+> ZDB-PUB-070424-3; (apoptotic) piwil1<hu2479/+> ZDB-PUB-070424-3; 1 more
- tp53 (tumor protein p53): (neoplastic) tp53<fb105/fb105> ZDB-PUB-180908-8
- fshr (follicle stimulating hormone receptor): (decreased amount) fshr<umo3/umo3> ZDB-PUB-150521-1; (decreased size) fshr<umo3/umo3> ZDB-PUB-150521-1
- tdrd1 (tudor domain containing 1): (decreased amount) tdrd1<fh244/fh244> ZDB-PUB-110713-60
- unm_t30421: (nucleus physical object quality) unm_t30421<t30421/t30421> ZDB-PUB-190215-15
- cyp19a1a (cytochrome P450 family 19 subfamily A member 1a): (apoptotic process increased occurrence) cyp19a1a<uc38/uc38>; uc02Tg ZDB-PUB-160920-3; (apoptotic process increased occurrence) cyp19a1a<uc43/uc43>; uc02Tg ZDB-PUB-160920-3
- fgf24 (fibroblast growth factor 24): (decreased amount) fgf24<uc47/uc47>; uc02Tg; uc46Tg ZDB-PUB-170906-1; (decreased amount) fgf24<t22030/t22030> ZDB-PUB-170906-1
- cdk21 (cyclin-dependent kinase 21): (nucleus physical object quality) cdk21<umb7/umb7> ZDB-PUB-190215-15
- dazl (deleted in azoospermia like): (decreased amount) dazl<ae57/ae57> ZDB-PUB-210317-5; (cytoplasm decreased amount) dazl<ae57/ae57> ZDB-PUB-210317-5; (absent) dazl<mu12/mu12> ZDB-PUB-210317-5; 4 more

Further genes annotated to more specific terms (121):
pex2, smc1b, imo, gnrh3, zfyve26, ar, tbx16, cyp11c1, kif26ab, dnaaf1, nedd8, pgrmc1, cftr, sinhcaf, ackr3b, gnav1, brca2, npm2b, wwtr1, insl3, tert, bmp15, atm, gsdf, paqr5a,
ddx4, cox7a2l, mlh1, stat3, e2f5, lrif1, mettl3, tspan6, esr2b, lpgat1, blm, pih1d1, sycp1, hbs1l, vip, rgs14a, dcst2, gnrh2, arrb2a, sox3, buc, bmp2b, dcst1, dmrt1, hsf5,
igf1rb, parn, adad1, igf3, dchs1b, paf1, zbtb24, hsp90aa1.2, vtg3, macf1a, dnaaf6, grip2a, pank2, linc.thor, trpv1, bmpr1bb, ambra1b, unm_zf3095, tdrd6a, cyp17a1, ccdc57, nanos3, tdrd7a, pgr, paqr7a,
cyp11a1.2, foxp3a, pax2a, sphk2, ca15b, lhb, trpa1b, prmt5, ddx5, nanos1, gh1, nanog, slc39a11, arrb2b, sass6, chrd, mir34a, cdk1, sox32, smchd1, foxl2a, spo11, dnaaf2, tdrd12, foxl2b,
mir202, sycp2, spaca6, cxcr4b, dio2, lpar3, zar1, tspan4a, pum3, polg, cdk4, pgrmc2, gper1, npm2a, amh, rpl10a, ybx1, rad51, hwa, cxcl12a, epg5

Identifier: ZFA:0009016
Synonyms: germ line cells
Parent terms: is a cell
Child terms with annotated genes: oocyte (49); spermatid (9); oogonia (2); spermatocyte (22); sperm (41); spermatogonium (18); primordial germ cell (39)
